# HIF-1-alpha transcription factor network

Organism: Mus musculus
Source: NCI-Nature Pathway Interaction Database, Enrichment Map gene sets
Note: members projected from human orthologs

Genes (64):
Abcb1a, Abcg2, Adm, Akt1, Aldoa, Arnt, Bhlhe40, Bhlhe41, Ca9, Cited2, Cops5, Cp, Creb1, Crebbp, Cxcl12, Cxcr4, Edn1, Egln3, Eng, Eno1b, Ep300, Epo, Ets1, Fech, Fos,
Furin, Gata2, Gck, Hdac7, Hif1a, Hk1, Hk2, Hmox1, Hnf4a, Id2, Igfbp1, Itgb2, Jun, Ldha, Lep, Mcl1, Ncoa1, Ncoa2, Ndrg1, Nos2, Npm1, Nt5e, Pfkfb3, Pfkl, Pgk1,
Pgm1, Pkm, Plin2, Rora, Serpine1, Slc2a1, Smad3, Smad4, Sp1, Tert, Tff3, Tfrc, Trf, Vegfa
